# NAP binding targets

Organism: Arabidopsis thaliana
Source: Plant Cistrome DAP-seq (O'Malley et al. 2016)
Assay: DAP-seq on PCR-amplified, unmethylated leaf genomic DNA
Peaks: 1703
Target rule: peak summit from 1,000 bp upstream to 200 bp downstream of the gene start

Genes with a peak near their start (678):
HEMB1, CYP72A7, CYP714A1, OFP4, AT2G03380, NIMIN1, LAS1, AT5G11980, AT4G14345, AT2G42520, AT3G60110, RTFL5, AT3G10815, AACT1, AT4G27020, AT5G35610, AT1G66130, MGL, AT1G67130, PSF2, AT3G11395, AT3G43750, AT1G19330, FLA10, AT4G39680,
GSO1, AT4G15955, AT2G38410, AT5G15570, AT1G26921, AT1G73875, AT3G59120, AT4G36700, AT2G32050, AT3G58250, AT3G01870, AT4G10507, AT4G17790, BIR6, AT3G26612, AT3G22345, RSW10, MYB49, AT1G53560, CRK36, DES-1-LIKE, AT2G01023, LAC5, BPA1, AT4G11910,
PAO2, AT4G31248, AT1G51035, AT3G04180, AT4G39670, AT4G01985, AT1G29110, WAVE2, APP1, HAI1, AT5G44375, AT5G19860, AT3G07700, AT1G23340, AT5G05910, PEX10, AT1G65720, PRK, AT4G09300, AT3G18815, AT1G71240, AT3G41768, AT1G80580, GLP5, RLM1,
AT3G59270, XTH19, APO1, AT1G54290, MEE48, AT5G67540, AT3G15909, AT1G64800, ARI5, AGL83, AT5G23750, AT3G15910, GOX1, UXS3, AT2G37150, AT5G03944, NRT1.8, AT1G19200, AT4G05240, LSH4, AT1G80720, VTE5, AT4G14342, AT5G55210, AT3G09860,
AT1G47800, emb1379, AT5G67340, emb2742, AT3G59300, AT3G13070, AT2G01010, AT3G48209, AT2G42190, AT5G14990, U3D, AT4G08460, AZI1, CBF4, CDA1, GH9B15, p24beta2, AT4G02190, SPPL2, UGT88A1, AT3G50690, NPC4, BT4, ARA7, AT3G56250,
AT3G13010, AT3G45680, AT1G19320, AT1G21000, AT2G43138, AT3G23245, ZPR1, AT3G14855, GAMMA-VPE, AT4G19520, G3Pp1, AT1G36925, AT1G04960, NOXY2, NHL25, AT1G77770, AT5G14860, AT3G01190, AT5G36160, SEC, MEB1, AT1G15450, AT4G34950, HXK2, AT1G53163,
NIP1;2, AT5G16360, SmD3, CPT, KEU, VIP1, AT4G26830, NAC048, ROPGEF10, AT4G11175, AT3G46220, GUN1, BHLH100, AT4G09440, AT4G36052, AT4G31240, AT1G65140, AT1G21350, AT3G15357, bHLH093, ABCB17, BAT5, PYR6, AT2G43960, AT3G45252,
ATMYC1, MKK3, ALDH10A9, PERK6, AT2G25780, AT4G01610, AT3G04181, PAP1, AT1G45229, AT4G25390, AT3G58440, AT3G11600, AT1G62530, AT4G12950, YLS2, AT1G80230, OVA5, AT1G34060, HGO, AT2G04050, PDE345, AT1G28040, FADA, SAP7, PDF2.1,
LCR15, ATG8B, AT3G05390, AT1G28700, AT2G19410, AT1G49560, AT3G32040, APX3, AP4.3A, AT3G25795, AT3G29000, IVD, AT1G67860, SEC1B, BHLH101, CHI, AT3G44006, AT3G12440, AT1G19340, RD19, ftsh3, PAE2, CYP86C2, AT5G42050, AT1G15900,
AT4G04957, BCAT-2, AT5G11610, AT5G67488, AT2G16530, AT1G52820, IRE1-1, NRPD1B, AT1G21580, KNAT6, CDKB2;1, PRA1.A3, AT3G03290, AT2G03850, UGT76C1, CYP71B23, AT3G27860, AT1G04970, AT1G66900, AT3G09850, HA8, AT5G06755, VPS25, AT1G24200, AT5G52270,
EDA12, AT4G00893, AT4G34930, BES1, AT1G27050, AT3G19615, AT5G18910, APC11, LBD22, AT2G21230, AT2G43139, AT4G29560, RR13, NAC003, AT2G08986, AT5G49690, SCRL25, AT4G16745, HTB11, AT3G08670, AT2G26490, ERO1, AT3G16510, AT3G27416, AT1G12050,
AT3G60910, AT1G46840, CYP97A3, WRKY75, AT1G72800, AT4G09100, AT5G37970, ATBETAFRUCT4, AT1G52550, AT5G67430, AT3G25190, NDB2, AT5G67385, BTS, AT5G25430, BGAL4, AT3G42148, AT3G50751, AT4G00090, AT4G00200, ANNAT4, NRPD1A, FTSH8, NAC3, AT4G30310,
AT5G01780, PDLP8, QWRF3, AT5G46105, AT5G39940, AT5G24355, AT3G56320, ORP3B, RPN12b, NUDT10, SGR2, XTH24, AT2G38350, GAD5, ANAC087, AT4G33150, AT1G16560, CAX3, AT2G14000, RCAR1, AT4G09970, AT1G22660, AT1G51860, NFD4, SCL1,
AT4G11560, AT4G16146, MAP1B, AT5G10946, CCH, AT5G57610, UGLYAH, AT4G12580, AT3G05400, AT5G02960, WIT1, TRM27, NAC058, AT2G29340, AT5G05330, AT5G40460, AT1G61960, AT3G60670, AT5G59470, OFP17, AT1G14240, MYB122, YSL2, AT3G58820, AT3G10820,
AT2G33890, AT4G03290, AT3G27110, AT4G17580, AT5G43180, AT3G01202, AT5G06750, MYB85, ALD1, ABCA6, BGLU11, AT1G54300, HYR1, AT2G15910, AT5G03820, AT2G42910, AT3G11590, AT5G43450, SK42, AT5G10650, AT3G07500, AT1G80150, AT3G51990, CYP711A1, AT5G54820,
AT4G00895, AT5G07610, TTL4, AT3G57710, RK3, RLP30, ABAP1, PERK14, AT5G49600, AT1G49740, RD21A, AT1G25530, AT1G06930, AT5G15190, AT3G05860, PAH1, AT5G11620, CYP702A3, SERAT2;1, RHB1A, AT3G20200, SK13, AT5G18920, SAP10, AT3G48450,
INO, STN1, AT3G21781, AT3G58020, AT2G22420, AT3G17900, CID13, AT4G18425, AT4G20930, AT2G27630, RBP1, AT5G37000, AT1G78820, ILL5, MYB16, SKIP1, AT1G06923, AT3G52680, THO7, AT3G04330, GGP3, CLPR4, AT3G51390, AT2G02410, AT3G46260,
BLH3, AT1G08125, AT1G23040, XRCC2, AT5G65990, AT3G50910, AT1G23201, AT4G38225, AT4G38250, UGT73B4, AT2G43610, AT2G40820, AT5G24650, ROP1, AT3G43220, SUMO1, CIPK19, AT1G33010, AT1G72290, AT2G41231, AT1G70380, AT1G30910, BIN4, AT3G27420, AT4G14100,
FBW2, ABCG35, AT4G00975, STN7, BGLU46, AT2G37160, AT4G16830, GATA23, AT1G45242, NET2C, AT1G31550, AT5G46780, AT5G22788, EXPA8, GLYI7, DELTA-OAT, AT2G43340, SHH1, AT1G49975, AT1G07120, OBP4, BRH1, AT4G13180, AT2G28671, AT5G46490,
AT1G28695, AT2G15220, MIOX2, AT5G14850, MIR162a, MIR156d, AT2G24550, WAK5, HSFB4, MEE13, PAP17, AT3G43250, AT5G54130, APC1, AT3G28510, AT1G30750, AT5G04710, PP2-B10, AT4G10400, AT5G45573, AT3G63290, CDEF1, AT5G01880, PHT4;6, AT1G61470,
AT4G31960, RLP50, PAL1, AT1G31790, AT3G49270, PHT1;3, AT2G41480, FBS3, AT3G09505, AT3G46210, AT1G27700, AMY1, CRCK2, TRX2, AT3G05350, AT1G50870, JASON, MIR824, AT1G67855, XTR6, AT1G71150, AT2G18590, AT4G11570, TBL8, RALFL19,
AT3G29010, AT5G51795, AT1G51030, AT1G22870, APK2A, AT4G29570, CGL1, AT2G38420, AT5G54870, PWP2, AT3G13845, AT3G58210, AT4G12731, MIR822, AT3G41762, AT5G03870, AT1G05340, AKR4C8, AT4G05380, AT5G05750, CEP1, AT1G19660, RFC1, AT3G12540, CDKC;1,
AT3G09570, CIPK17, AVA-P2, AT1G20520, HDG8, SAG21, AT2G43018, RPS15AD, WIN2, AT3G53940, SOT12, AT1G19310, AT4G01935, AT5G44960, AT5G44630, AT5G02970, NAC052, AT5G57040, SCRL27, AT2G20030, AT2G18330, AT1G35630, FKBP53, AT4G30150, AT1G49032,
GAUT14, AT1G09390, AT5G50130, AT5G16920, AT5G26130, AT3G58877, AT1G28304, RGL1, NDA2, AT2G31210, CPFTSY, AT1G31950, AT1G58037, AT5G49280, AT5G07600, SMT3, CLPC1, AT1G63950, AT1G03670, AT2G42370, AT2G12475, AT3G51360, SCPL34, VIP4, AT4G11730,
AT2G18980, AT1G55240, BCA6, AT5G24879, IQD20, AT5G24570, AT1G23560, ACHT2, AT1G22040, AT5G60070, AT4G37409, AT5G39480, NF-YB12, PWD, HO4, MSL2, EIR1, KLCR1, ROPGEF7, AT3G51980, AT1G65130, CDG1, TRH1, AT2G43137, AT1G29960,
PSAH-1, ASG3, AT4G12735, BCS1, ZKT, CYP71B3, AT3G41761, AT3G10580, AT3G49055, AT1G51000, AT5G55220, RTFL10, AT5G24880, PIP3, KCS12, AT4G13110, AT1G60505, AT3G58450, MGT3, AT4G05540, AT1G69470, AT5G17350, AT2G35612, AT5G45200, WRKY26,
SUS3, AT2G14288, AT5G19930, AT4G35670, AT2G42180, AT1G60370, AT4G26095, SYP21, APG10, AT4G23330, GolS5, AT5G49334, GSTU7, AT3G04250, AT2G26800, AT5G22340, FDM1, AT2G40450, AT1G26650, AT3G11385, AT2G29370, AT3G06780, AT5G03830, AT1G16100, AT3G13500,
RLP9, AT5G10340, AT5G12270

Family: NAC
Product: NAC-like, activated by AP3/PI
GEO sample: GSM1925588
